Kinase: TAOK3 (TAO kinase 3)
Species: Homo sapiens
Database: KEA3, STRING.bind library
Content: physical partners from STRING

Interacting proteins (5):
- BIRC6 (baculoviral IAP repeat containing 6)
- PPP2R5E (protein phosphatase 2 regulatory subunit B'epsilon)
- SGO1 (shugoshin 1)
- TAOK1 (TAO kinase 1)
- TAOK2 (TAO kinase 2)
